Organism: Homo sapiens
Source: Harmonizome dataset NURSA Protein Complexes
Set type: protein complex
Association: protein-protein complex associations by identification of protein in complex recovered using IP-MS
Measurement: protein complex by immuno-precipitation followed by mass spectrometry

Genes (147):
- SNRPE (small nuclear ribonucleoprotein polypeptide E)
- H2AC8 (H2A clustered histone 8)
- GAPDH (glyceraldehyde-3-phosphate dehydrogenase)
- TUBB2A (tubulin beta 2A class IIa)
- ZNF513 (zinc finger protein 513)
- DHX9 (DExH-box helicase 9)
- SMARCA4 (SWI/SNF related BAF chromatin remodeling complex subunit ATPase 4)
- MAD1L1 (mitotic arrest deficient 1 like 1)
- TUBB4B (tubulin beta 4B class IVb)
- HNRNPAB (heterogeneous nuclear ribonucleoprotein A/B)
- NUMA1 (nuclear mitotic apparatus protein 1)
- CCT2 (chaperonin containing TCP1 subunit 2)
- YWHAE (tyrosine 3-monooxygenase/tryptophan 5-monooxygenase activation protein epsilon)
- LARS1 (leucyl-tRNA synthetase 1)
- RPL19 (ribosomal protein L19)
- EEF1A2 (eukaryotic translation elongation factor 1 alpha 2)
- KARS1 (lysyl-tRNA synthetase 1)
- KHSRP (KH-type splicing regulatory protein)
- NACA (nascent polypeptide associated complex subunit alpha)
- CCT6A (chaperonin containing TCP1 subunit 6A)
- CFL2 (cofilin 2)
- PTCD2 (pentatricopeptide repeat domain 2)
- SRP14 (signal recognition particle 14)
- TPR (translocated promoter region, nuclear basket protein)
- HSPA5 (heat shock protein family A (Hsp70) member 5)
- TOP2A (DNA topoisomerase II alpha)
- TAPBP (TAP binding protein)
- NME1-NME2 (NME1-NME2 readthrough)
- CCT8 (chaperonin containing TCP1 subunit 8)
- PDCL3 (phosducin like 3)
- TRAK2 (trafficking kinesin protein 2)
- C4B (complement C4B (Chido/Rodgers blood group))
- TUBB6 (tubulin beta 6 class V)
- PGK1 (phosphoglycerate kinase 1)
- ARFGAP2 (ARF GTPase activating protein 2)
- MYL6 (myosin light chain 6)
- NDRG1 (N-myc downstream regulated 1)
- HNRNPU (heterogeneous nuclear ribonucleoprotein U)
- YWHAZ (tyrosine 3-monooxygenase/tryptophan 5-monooxygenase activation protein zeta)
- CCT4 (chaperonin containing TCP1 subunit 4)
- GTF2I (general transcription factor IIi)
- RPL13 (ribosomal protein L13)
- ACP1 (acid phosphatase 1)
- PARP1 (poly(ADP-ribose) polymerase 1)
- ACOT7 (acyl-CoA thioesterase 7)
- PPIA (peptidylprolyl isomerase A)
- TUBB7P (tubulin beta 7 pseudogene)
- TPI1 (triosephosphate isomerase 1)
- EIF4G2 (eukaryotic translation initiation factor 4 gamma 2)
- HMMR (hyaluronan mediated motility receptor)
- S100P (S100 calcium binding protein P)
- HRNR (hornerin)
- TUBA1C (tubulin alpha 1c)
- FASN (fatty acid synthase)
- DDX50 (DExD-box helicase 50)
- HSP90B1 (heat shock protein 90 beta family member 1)
- TBL3 (transducin beta like 3)
- HSPB1 (heat shock protein family B (small) member 1)
- JUNB (JunB proto-oncogene, AP-1 transcription factor subunit)
- LMNA (lamin A/C)
- TUBA3E (tubulin alpha 3e)
- XRCC1 (X-ray repair cross complementing 1)
- DYNC1H1 (dynein cytoplasmic 1 heavy chain 1)
- POLR1C (RNA polymerase I and III subunit C)
- TCP1 (t-complex 1)
- AHNAK (AHNAK nucleoprotein)
- PCMT1 (protein-L-isoaspartate (D-aspartate) O-methyltransferase)
- TRIM21 (tripartite motif containing 21)
- TJP1 (tight junction protein 1)
- S100A9 (S100 calcium binding protein A9)
- RPLP2 (ribosomal protein lateral stalk subunit P2)
- DYNLRB2 (dynein light chain roadblock-type 2)
- EEF1A1 (eukaryotic translation elongation factor 1 alpha 1)
- DDX46 (DEAD-box helicase 46)
- MATR3 (matrin 3)
- CFL1 (cofilin 1)
- TARDBP (TAR DNA binding protein)
- GMNN (geminin DNA replication inhibitor)
- RPL11 (ribosomal protein L11)
- UBA1 (ubiquitin like modifier activating enzyme 1)
- HSPA1B (heat shock protein family A (Hsp70) member 1B)
- ENO1 (enolase 1)
- HNRNPH2 (heterogeneous nuclear ribonucleoprotein H2)
- CDT1 (chromatin licensing and DNA replication factor 1)
- H2BC10 (H2B clustered histone 10)
- HSPA8 (heat shock protein family A (Hsp70) member 8)
- HSP90AA1 (heat shock protein 90 alpha family class A member 1)
- DDX5 (DEAD-box helicase 5)
- LYZ (lysozyme)
- SLC25A13 (solute carrier family 25 member 13)
- RPL31 (ribosomal protein L31)
- SF3B3 (splicing factor 3b subunit 3)
- RPL18 (ribosomal protein L18)
- ACTB (actin beta)
- GPI (glucose-6-phosphate isomerase)
- JUP (junction plakoglobin)
- KPNB1 (karyopherin subunit beta 1)
- DYNLL2 (dynein light chain LC8-type 2)
- LOC100128429
- RACGAP1 (Rac GTPase activating protein 1)
- HSPA1L (heat shock protein family A (Hsp70) member 1 like)
- IARS1 (isoleucyl-tRNA synthetase 1)
- CD2AP (CD2 associated protein)
- HNRNPC (heterogeneous nuclear ribonucleoprotein C)
- PFN1 (profilin 1)
- RPLP1 (ribosomal protein lateral stalk subunit P1)
- PTBP1 (polypyrimidine tract binding protein 1)
- MYH9 (myosin heavy chain 9)
- CLTC (clathrin heavy chain)
- TXN (thioredoxin)
- HSP90AB1 (heat shock protein 90 alpha family class B member 1)
- BAIAP2L1 (BAR/IMD domain containing adaptor protein 2 like 1)
- SNRPB2 (small nuclear ribonucleoprotein polypeptide B2)
- SEC16A (SEC16 homolog A, endoplasmic reticulum export factor)
- ACTG2 (actin gamma 2, smooth muscle)
- RIF1 (replication timing regulatory factor 1)
- YWHAG (tyrosine 3-monooxygenase/tryptophan 5-monooxygenase activation protein gamma)
- ACTG1 (actin gamma 1)
- EIF4A2 (eukaryotic translation initiation factor 4A2)
- SOD1 (superoxide dismutase 1)
- KIF23 (kinesin family member 23)
- TUBA1B (tubulin alpha 1b)
- MTA2 (metastasis associated 1 family member 2)
- DLST (dihydrolipoamide S-succinyltransferase)
- EEF1D (eukaryotic translation elongation factor 1 delta)
- RPL7A (ribosomal protein L7a)
- CCT3 (chaperonin containing TCP1 subunit 3)
- RPS27A (ribosomal protein S27a)
- EPRS1 (glutamyl-prolyl-tRNA synthetase 1)
- AKR7A2 (aldo-keto reductase family 7 member A2)
- ELOB (elongin B)
- TUBB (tubulin beta class I)
- CSTA (cystatin A)
- DSG1 (desmoglein 1)
- OCRL (OCRL inositol polyphosphate-5-phosphatase)
- IQGAP1 (IQ motif containing GTPase activating protein 1)
- SMC3 (structural maintenance of chromosomes 3)
- CCT7 (chaperonin containing TCP1 subunit 7)
- RARS1 (arginyl-tRNA synthetase 1)
- DCD (dermcidin)
- UBA52 (ubiquitin A-52 residue ribosomal protein fusion product 1)
- PRDX1 (peroxiredoxin 1)
- SNRPA1 (small nuclear ribonucleoprotein polypeptide A')
- MARS1 (methionyl-tRNA synthetase 1)
- SCYL2 (SCY1 like pseudokinase 2)
- LIG3 (DNA ligase 3)
- ANXA1 (annexin A1)

Gene set: BL2393 (CDT1)
